Organism: Homo sapiens
Source: ChEA3, GTEx co-expression library
Content: the 300 genes whose expression follows the factor's most closely across GTEx samples

Co-expressed genes (300):
FDXR MAP3K15 C2CD2 ZNF275 C1QTNF1-AS1 FDX1 MGARP CYP21A2 SLC16A9 CYP11A1 CYP11B1 SOAT1 AS3MT KCNK3 SCARB1 HSD3B2 AKR1B1 PYY2 RMDN2 LINC01807 SLC8B1 AMHR2 LINC01502 ASB4 GSTA4
STAR CYP17A1 CYB5B WHRN ALAS1 DHCR24 CIMIP2B KCNJ5 ABCF3 CYP17A1-AS1 PPIAP46 LINC02691 SLC47A1 ACKR5 LONP1 ZNF280A LINC02363 LINC00887 CREBL2 ABCB1 SCAP SLC23A2 MCOLN3 TBX3 IFITM10
CLRN1 RARRES2 EXOC3L1 NR0B1 RBBP7 MC2R CYB561A3 STAB2 SLC40A1 RDX EPHX1 MYO7A TMEM138 GSTA3 KLHL4 P3H2 ARHGEF40 CTSA RGN DNASE1L3 CCM2L MAP3K5 STAB1 ANKDD1A CYP21A1P
BST2 PORCN SGSH TPP1 ZNF75D TM7SF2 DDB1 VCAM1 LINC02476 LINC02138 GASK1B LINC01778 ZSWIM5 TLX1NB GALM DLK1 GIPC2 ELP1 GNPTG MTRNR2L5 BABAM2 TLX1 CELA1 PCED1B KCNN2
GSTA1 OR5AK2 HDHD3 SREBF1 IDH1 MED12 EMID1 GNS LINC01470 NCBP2L PNKP MRAP MERTK ADGRV1 ZNF836 KLHDC8B C1QA ATR C1QB MCF2 MRPL49 FHOD1 AADAC MINAR1 ABCC3
LINC01814 LRMDA SEMA6A CCN3 C1QC PPIF CRIPTO POR DNAI3 CTNNAL1 INTS9 SNORA59B SAT2 UROD SNTB1 NBPF1 KCNQ1 AQP11 ALKAL2 HSPD1 RAG1 NAT9 TRIM24 NIT1 PAPSS2
TRAPPC2L PLBD2 ST3GAL5 ZBED10P TKFC CD5L QPCT FBXO9 MS4A7 SPIC AOX1 LILRB5 LINC02260 GHDC TXN2 DMAP1 L3MBTL3 CALHM6 NHLRC4 ZNF160 GDPD5 PHACTR2 PEX3 HSPE1 HOXA5
PEBP1 LEMD1-AS1 CLCN7 HELQ CSF1R C8orf33 FAM43B FGD2 CXCL13 GDPD2 NOX5 H3-7 NPY1R SLC26A11 CYP2W1 TBC1D4 AKAP7 APOE SLC46A1 ERN1 GSTA5 JADE3 PDE2A LDLR IREB2
SNORA63E VEPH1 ZNF503-AS2 SIMC1 DEXI CTSD FNDC4 TBC1D8B P2RY6 STAMBPL1 SEPTIN6 BORCS7 FADS2 PRDX3 GRAMD1B ABCG1 TMEM150C ALAD DUSP16 ZNF641 CYP11B2 HYAL2 EPHB4 ABCA9-AS1 ITGAD
CD72 ZNF616 LINC01537 TRAPPC3L ABCD1 TSPAN17 CDH12 SULT2A1 CHCHD2 CCL24 REXO1 BTN3A3 MCFD2 NRK SIGLEC11 QPRT ZMYM3 ST3GAL4 CABP4 HMOX1 TSPAN12 FANCL CACNA1D COX7A2L NCLN
MPV17 ACADVL PSME2 LRRC61 ANKRD52 PWWP2B MCOLN1 HS2ST1 SERPINA5 TMEM209 DDX5 PABPN1L ST8SIA5 BTN3A2 MLEC TRIB2 CILK1 MTHFD2P1 UNC119B ALDH3A2 TMEM26 MSI2 CCND3 GRPEL1 RXFP3
CCDC134 GATA6-AS1 NOS3 ZBTB40 SCML2 LY6S-AS1 VWA5B2 WDR37 CD163L1 TRMT112 CLK2 TRUB1 RBKS SLC9A5 CRIPTO3 PDGFD UNG MPEG1 MRPL33 BAHD1 COX19 CASP16P SDC3 SLC37A2 MTFR1L

Transcription factor: NR5A1 (nuclear receptor subfamily 5 group A member 1)
